Organism: Homo sapiens
Source: Harmonizome dataset Pathway Commons Protein-Protein Interactions
Set type: interacting protein
Association: protein-protein associations from low-throughput or high-throughput protein-protein interaction data
Measurement: association by data aggregation

Genes (880):
THRAP3, DYNC1LI1, TEFM, RCN2, HNRNPAB, ZNF326, DDX20, RPS17, HNRNPU, POLA2, YWHAB, SLBP, SRP14, SDHA, UFD1, H1-0, NUP35, PAIP2, SEH1L, PLOD1, RBM42, KRT10, WDR77, RAB7A, KRT5,
ZNF207, TMED10, HSPD1, NUP98, GFAP, XPNPEP3, SSB, KRT82, KRT14, COPS6, VDAC2, HAT1, PCBD1, KPNA4, DNAJA1, KRT9, AIFM1, MCM7, H4C6, RBM28, SUPT16H, HNRNPD, ACAT1, ALG3, SLC25A6,
TFG, ARG1, RPL13A, PSMB2, MPST, RBMX, MCM2, PABPC1, GTF2I, CAPZB, RPS18, HSP90B1, S100A8, SERPINB4, PPA1, KRT80, HSPA9, NIF3L1, HNRNPK, ANXA4, PFN2, PRMT5, NUDT21, RASSF5, PRKAG1,
PHB2, CTSA, TUT4, TEN1, TUBB, EIF2AK2, ILF2, GTF3C3, SSBP1, POM121, YAE1, NIPSNAP2, EWSR1, KRT78, MTREX, YBX1, KPNA3, SNRPD3, GEMIN4, KBTBD6, WDR26, SF3A3, PHGDH, KRT76, CARM1,
STBD1, RTCB, POF1B, NOC3L, NUP205, IGF2BP3, SQSTM1, WDR24, EPRS1, RANBP2, POLA1, EEF1A1, MPP2, TGM3, NUP160, CFL1, POLR3B, U2AF1, UBA5, U2AF2, ST6GAL2, MTHFD1, YWHAE, HPRT1, AHCTF1,
COXFA4, TF, STRBP, FLCN, PRKD2, GABARAPL2, GMPPA, SEC24A, DDX17, PRPF8, PRDX2, EIF5A, AMPD1, HNRNPF, NCBP2, ATG4B, CKB, IRGQ, RAB33B, VSIG8, AHSA1, EZR, NFKB1, SET, PSMB5,
PRKCI, RAN, SSR4, SAFB, SHMT1, JCAD, H2AZ2, HSPA6, ALDOC, GNL3, DYNC1H1, WDR11, GRWD1, CUL2, CYP2C8, UBC, KRT24, ARFGEF2, ANK2, PDIA3, RPL23A, DDX5, RBBP4, ATP5PO, FLG2,
KRT6C, NAP1L4, SNRPF, YWHAZ, DSP, RPS8, PRIM1, FUS, CPSF3, PABPC4, PLS3, SRSF3, LDHA, DOK7, DLAT, TPI1, SF3A1, YTHDC2, CBR3, DCD, PSMC3, HSDL2, DNAJA2, PSME3, AZGP1,
NEK9, TARDBP, SAMHD1, PSMC4, WDR62, CORO1C, ARHGEF7, RPL7A, TRIM21, SNRPE, DSC2, ENO1, SF3B3, MSH6, TSR1, IPO5, SEC23A, TBC1D2B, THOC6, RPL37A, TUFM, KRT33B, CRKL, SNRPD2, RPLP0,
WBP2, RPL21, PHAX, HACD3, RPL8, RPL35A, YWHAQ, RPS3, DDX24, SRSF11, SPTBN1, CD82, CCT7, C1QBP, RAB3GAP2, PRDX3, NBR1, POLR2E, FAF1, UNC80, COPS8, HSPA1L, GYG1, RO60, CNN3,
RSL1D1, SMARCA4, RPS20, MAX, BUD13, RPS7, AAK1, PDHB, KPNA5, ATP5F1C, H1-2, STT3B, NUP155, NEDD4, KRT13, GUCY2F, TRAP1, RFC1, VTN, LANCL1, ZC3HAV1L, FOXK2, RPS5, RBM4B, PCBP1,
GABARAPL1, SLK, PABIR2, PRKAA1, ZC3H18, AGGF1, PFN1, HSP90AB1, QPCT, ANAPC1, HSP90AB2P, RPL14, PCMT1, WDR5, KRT2, MYL6, TTBK2, MAGOH, MIOS, RPL10, CILK1, GLA, MYH9, H2BC13, SRRT,
RBM8A, TCP1, RPL6, KRT77, SIPA1L1, YBX3, ACTN1, SERPINH1, NIP7, SNUPN, PDIA6, KHSRP, HNRNPA3, GTPBP4, SNTB2, BCKDHA, NAP1L1, RPL4, CLTC, GM2A, HSD17B4, NUP107, CTC1, JUP, CHM,
SFN, SNRPG, TUBB2A, IGKV1-5, LGALS3BP, LMNB1, FLNA, NUP133, NPM1, PPIA, CYP4Z2P, WDR43, GFPT1, PCBP2, KLHL12, HP1BP3, TAF1, ALYREF, MTPN, MARS1, KRT6B, IGF2BP1, C18orf32, SNRNP70, LGMN,
PPAN, NACA, EXOSC4, NUDT16L1, PRKDC, LRRC47, IGF2BP2, BCLAF1, RPLP2, P4HB, AHNAK, SMC1A, MCCC2, CTNND1, ATG3, PDCD6, RPS24, CTNNB1, POFUT2, EXOSC10, TIAL1, DDX41, RPL15, RPLP1, RPS4X,
AGO1, KRT35, ATP6V1G2, WDR48, PWP1, PRIM2, GABARAP, SERPINB2, RANBP6, PPP2R1A, DHX57, HSPA5, GPI, CUL3, RPL18, PIP, HNRNPH1, DUT, SERBP1, MOV10, HNRNPA1, SNRPC, CPAP, EEF1D, GEMIN7,
SYNCRIP, RPS10, DKC1, TMEM160, PCNA, TAF15, ANXA1, DTX3L, CUL9, RNF2, HNRNPUL1, LAD1, DDB1, AGO2, SFPQ, ABLIM3, RPL27, IPO8, CTTN, PRPF6, RPL19, SRSF10, CCT6A, PKP2, FTO,
ALDH3A2, NOM1, TUBB4B, EXOSC1, SUMO1, RPL22, HNRNPA0, RPL30, RPL7, RAB11FIP5, CKAP4, SNRPB, ACTA2, ZNF510, KRT75, CBS, ATG16L1, COA6, SNRPA, MARVELD2, KRT16, RPS2, SRSF5, ALB, HNRNPM,
H1-10, SLC25A13, NOP56, ATE1, NCBP1, SLC25A3, ACACA, RBM39, ANXA7, MYBBP1A, ANKFY1, UPF3B, NUP210, S100A9, LSM2, EIF4A1, HUWE1, RPL12, VIM, FASN, CAND1, RBM34, KPNB1, NEK7, EEF2,
NCOA7, RPL36, CPSF2, SMN2, ATG7, SRSF7, GSTP1, CAT, SF3A2, RAE1, LYN, PURA, RUVBL2, KYAT3, HNRNPH2, NME1, EPPK1, SPTAN1, NSMAF, SF3B4, TJP1, PRPF39, POLR3E, RFC2, LSR,
TENM3, LIMA1, TMC1, PGAM2, KRT17, LLGL1, GAPDH, RPL31, SDAD1, GEMIN2, SMARCC1, RPS25, RPS23, PRPF38B, LZTS2, SMARCC2, EEF1G, G3BP1, SF3B1, RRS1, EBNA1BP2, PRDX1, PRKCD, FAU, RPS16,
HNRNPL, RTRAF, STK3, MCM3, SNRNP200, NIPSNAP1, U2SURP, PRPF3, SIRT7, SRSF1, DDX3X, SART1, DYRK1B, APOBEC3B, KRT4, DDX19B, BUB3, DDX21, GEMIN5, DLST, RPL26L1, GMPS, PPP2CA, EXOSC2, RPL13,
HNRNPH3, RFC5, PRKCZ, RFC4, CCT4, FIP1L1, SNRPD1, BRIX1, SEC23B, KRT1, PTBP1, RBMXL2, ALDH2, DDX51, TUBA1C, AGL, NUP93, DHX36, GART, IGHM, HADHB, POLR3A, SNRNP27, DDX27, EEF1A2,
PGK1, DAP3, HSPA4L, GCK, RPS14, ADD3, SEC24B, ACTBL2, NEK6, PEF1, DAZAP1, ZNF638, USP39, NKRF, IQSEC1, LMNA, BCL2L2-PABPN1, GTF3C2, TRIM28, SRRM2, LRRC15, TTN, RPS9, KPNA2, KRT6A,
ALDH1B1, RPL3, EIF4E, CIRBP, MCM6, XRN2, RPL23, SDHB, RSRC2, HNRNPC, RCC2, FOXK1, PACS1, CTSD, EIF6, PKP1, FAM91A1, PSMB1, PRRC2C, MMP2, NUP188, GEMIN6, PLOD3, PRDX6, DGAT2L7P,
NUP42, C8orf33, SUZ12, DHX15, TSLIG3A, RPS19, NUP85, CDC5L, KARS1, RPL10L, GRSF1, TXN, IGHG2, RGS7, SRSF4, RDX, DHX38, DDOST, CDSN, HSPA1B, CHTOP, CANX, SNW1, RPS15A, DNAAF4,
H2BC21, KEAP1, TIA1, FTSJ3, RAB15, GAR1, ATP1A2, MYC, CHD4, WDR59, GGH, MCM5, WDR75, LIN7A, ACOX1, POLR2A, SERPINB3, LARP1, TUBA4A, KRT31, MAP1S, PAICS, CTNNA1, RPS11, RPN1,
SRSF6, LGALS7B, HSP90AA2P, TIMM50, DSG4, FLNB, CAD, ENO2, HSPB1, NUP62, WDR45B, HERC2, RPL5, HSPA7, EXOSC9, GSN, SUMO2, RPL28, UBA52, RAB39A, PLRG1, MYO1C, NUP214, SRSF2, CCT3,
TRIM45, TRA2A, ALDH9A1, RPF2, SLC16A1, CCT2, PKM, YTHDF2, KCNH2, SRSF9, MYCBP2, RANGAP1, ACTB, DHX30, PHB1, CS, TOP1, RBM14, DHX9, PRH2, RAB1A, LETM2, HSPA8, KPNA1, ZC3H4,
CLIC1, HSD17B10, TJP2, NOP2, FYCO1, LYAR, STK4, PEBP1, RCBTB1, ATP5MG, DOK1, SAFB2, TEX10, RPL11, HSPH1, CCNB2, CCNB1, KRT3, PKP3, ILF3, LARP7, RRP1, UTP18, FNIP1, SLC25A5,
CAMK2G, DNAJB1, HSPE1, FLG, PRMT1, EXOSC3, HNRNPDL, FBL, CALML5, HNRNPCL1, AHCY, CDK1, BAG4, PPP1CC, RPL7L1, HNRNPR, SMARCB1, SMU1, IMPDH2, PPP2R2B, CSTA, NUCLEOLIN, KRT85, POLR3H, RPL34,
ECH1, F7, MAGED4, ZNF185, MAP1B, RPL38, ATP5F1B, RPL18A, PRKD3, G3BP2, S100A11, PLEC, CCT8, HSP90AA1, GLO1, PSMA6, PSPC1, MAP1LC3B, H2AC4, CALR, TBC1D15, TTC7A, DDX1, MAP1A, LUC7L2,
DPF2, ANXA2, ARMC8, MCM4, OGT, BCAS2, MIF, NUP153, EEF1B2, EIF5A2, NUP43, PRPH, CTPS1, TSR2, ARHGEF6, CSTB, STRAP, AAMP, HLA-B, CDK4, ARF1, HADHA, PDXK, ELAVL1, PABPN1,
RNPS1, SRRM1, GARS1, TUBB1, RPL24, RNMT, PUF60, ACADM, NXF1, XPO1, IARS1, SERPINB13, LMNB2, RPS6, RPL10A, PYGL, PPP1R12A, HNRNPA2B1, HSPA4, RPTN, GYS1, GPC6, DLD, CDC40, EFTUD2,
HYOU1, GCKR, XRCC6, KRT71, CPSF1, PRDX4, RPS13, DNAJC10, WDFY3, TAGLN2, NUDT1, CPSF6, STIP1, PPP3CB, EPDR1, PRPF19, XRCC5, TGM1, FLNC, MDH2, GPC4, ATP5F1A, SEC24C, POLR1A, DSG1,
S100A16, TNRC6B, CLTCL1, MATR3, RBBP6

Set: NUP88
nucleoporin 88kDa. The nuclear pore complex is a massive structure that extends across the nuclear envelope, forming a gateway that regulates the flow of macromolecules between the nucleus and the cytoplasm. Nucleoporins, a family of 50 to 100 proteins, are the main components of the nuclear pore complex in eukaryotic cells. The protein encoded by this gene belongs to the nucleoporin family and is associated with the oncogenic nucleoporin CAN/Nup214 in a dynamic subcomplex. This protein is also overexpressed in a large number of malignant neoplasms and precancerous dysplasias. [provided by RefSeq, Jul 2008] (NCBI Entrez Gene Database, 4927)
Link: http://www.ncbi.nlm.nih.gov/gene/4927
